Organism: Candida dubliniensis CD36
Source: Gene Ontology annotations
Aspect: biological process
Evidence codes: IEA electronic annotation

Genes annotated directly (2):
- CD36_15160 (uncharacterized protein): acts upstream of or within, IEA
- CD36_22590 (uncharacterized protein): acts upstream of or within, IEA

Further genes annotated to more specific terms (6):
- ADE1 (phosphoribosylaminoimidazolesuccinocarboxamide synthase)
- ADE4 (amidophosphoribosyltransferase)
- MIS11 (trifunctional formate-tetrahydrofolate ligase/methenyltetrahydrofolate cyclohydrolase/methylenetetrahydrofolate dehydrogenase)
- ADE5,7 (bifunctional aminoimidazole ribotide synthase/glycinamide ribotide synthase)
- CD36_16390 (uncharacterized protein)
- MET6 (5-methyltetrahydropteroyltriglutamate-homocysteine S-methyltransferase)

GO term: purine nucleobase metabolic process
The chemical reactions and pathways involving purine nucleobases, one of the two classes of nitrogen-containing ring compounds found in DNA and RNA, which include adenine and guanine.
Identifier: GO:0006144
Synonyms: purine base metabolic process; purine base metabolism
Parent terms: is a nucleobase metabolic process; is a purine-containing compound metabolic process
Child terms with annotated genes: purine nucleobase catabolic process (1); purine nucleobase biosynthetic process (5); adenine metabolic process (3); xanthine metabolic process (1)
